negative regulation of ubiquitin-dependent protein catabolic process
Bos taurus, Gene Ontology annotations

Any process that stops, prevents, or reduces the frequency, rate or extent of ubiquitin-dependent protein catabolic process.

Identifier: GO:2000059
Parent terms: is a negative regulation of protein catabolic process; is a regulation of ubiquitin-dependent protein catabolic process
Regulates: negatively regulates ubiquitin-dependent protein catabolic process
Child terms with annotated genes: negative regulation of proteasomal ubiquitin-dependent protein catabolic process (26)
Aspect: biological process
Evidence codes: IBA biological aspect of ancestor; IEA electronic annotation; ISS sequence or structural similarity

Genes annotated directly (3):
- DMWD (DM1 locus, WD repeat containing): involved in, IBA
- PRMT6 (protein arginine methyltransferase 6): involved in, ISS; IEA
- SGTA (small glutamine rich tetratricopeptide repeat co-chaperone alpha): involved in, ISS

Genes annotated directly: involved in, IEA (6):
- HIPK2 (homeodomain interacting protein kinase 2)
- TRIM39 (tripartite motif containing 39)
- RPL23 (ribosomal protein L23)
- KAT2B (lysine acetyltransferase 2B)
- PML (PML nuclear body scaffold)
- USP5 (ubiquitin specific peptidase 5)

Further genes annotated to more specific terms (24):
BAG5 BAG6 CAMLG CBX4 CSNK2A2 CSNK2B DDRGK1 FHIT GIPC1 HSP90AB1 KAT2A MAP1A N4BP1 NOP53 OGT RPL11 RYBP STYX TAF9 TTC36 UBXN1 UCHL5 USP38 WAC
